Disease: Small Fiber Neuropathy
Species: Homo sapiens
Database: DisGeNET, all sources
UMLS: C3276706
Class: Disease or Syndrome

Score 0.3 or more (1):
- SCN10A (sodium voltage-gated channel alpha subunit 10)

Score 0.1 to 0.3 (2):
SCN9A, SCN1A-AS1

Score below 0.1, mostly text-mined (32):
- TTR (transthyretin)
- SCN11A (sodium voltage-gated channel alpha subunit 11)
- GLA (galactosidase alpha)
- SFN (stratifin)
- SNCA (synuclein alpha)
- TNF (tumor necrosis factor)
- TRPV1 (transient receptor potential cation channel subfamily V member 1)
- ABCA4 (ATP binding cassette subfamily A member 4)
- AGRP (agouti related neuropeptide)
- CTRL (chymotrypsin like)
- FGF3 (fibroblast growth factor 3)
- FGFR3 (fibroblast growth factor receptor 3)
- GAP43 (growth associated protein 43)
- GNA12 (G protein subunit alpha 12)
- GNAO1 (G protein subunit alpha o1)
- HLA-DQB1 (major histocompatibility complex, class II, DQ beta 1)
- HLA-DQB2 (major histocompatibility complex, class II, DQ beta 2)
- IL6 (interleukin 6)
- CXCL8 (C-X-C motif chemokine ligand 8)
- IL10 (interleukin 10)
- NELL1 (neural EGFL like 1)
- RPS6KB1 (ribosomal protein S6 kinase B1)
- TRIM21 (tripartite motif containing 21)
- TGFB1 (transforming growth factor beta 1)
- TNFRSF1A (TNF receptor superfamily member 1A)
- URI1 (URI1 prefoldin like chaperone)
- NRP1 (neuropilin 1)
- TRPA1 (transient receptor potential cation channel subfamily A member 1)
- ARTN (artemin)
- SEMA3A (semaphorin 3A)
- GDAP1 (ganglioside induced differentiation associated protein 1)
- PGP (phosphoglycolate phosphatase)
